# intercellular transport

Organism: Canis lupus familiaris
Source: Gene Ontology annotations
Aspect: biological process
Evidence codes: IEA electronic annotation

The movement of substances between cells.

Genes annotated directly: involved in, IEA (9):
ANKRD27, AP3D1, CHMP7, NUP160, SLC30A2, SLC30A6, STX5, VTI1A, XPOT

Further genes annotated to more specific terms (5):
- GJA3 (gap junction protein alpha 3)
- GJA8 (gap junction protein alpha 8)
- GJB2 (gap junction protein beta 2)
- GJB4 (gap junction protein beta 4)
- GJB6 (gap junction protein beta 6)

Identifier: GO:0010496
Parent terms: is a transport
Child terms with annotated genes: gap junction-mediated intercellular transport (5)
